Disease: Neurodegeneration with Brain Iron Accumulation 7
Species: Homo sapiens
Database: Rat Genome Database disease ontology annotations
Identifier: DOID:9009152
Synonyms: NBIA7; REPS1-RELATED CONDITION
Parent terms: is a neurodegeneration with brain iron accumulation
Evidence codes: IAGP association of genotype and phenotype

Genes annotated directly (1):
- REPS1 (RALBP1 associated Eps domain containing 1): IAGP from OMIM; IAGP from ClinVar PMID:25741868; IAGP from ClinVar PMID:28492532; 1 more
